Trisomy 21, Meiotic Nondisjunction
Homo sapiens, Harmonizome dataset DisGeNET Gene-Disease Associations

Link: https://www.disgenet.org/browser/0/1/0/C0432417
Set type: disease
Association: gene-disease associations curated from genetic association studies
Measurement: genetic association by data aggregation from genome-wide association and other genetic association studies

Genes (13):
- CALCA (calcitonin related polypeptide alpha)
- GATA1 (GATA binding protein 1)
- MTHFR (methylenetetrahydrofolate reductase)
- SOD1 (superoxide dismutase 1)
- SLC19A1 (solute carrier family 19 member 1)
- VIP (vasoactive intestinal peptide)
- NTF3 (neurotrophin 3)
- S100B (S100 calcium binding protein B)
- CXCL8 (C-X-C motif chemokine ligand 8)
- PRDX6 (peroxiredoxin 6)
- PRDX2 (peroxiredoxin 2)
- GSTM2 (glutathione S-transferase mu 2)
- RCAN1 (regulator of calcineurin 1)
